Gene set: MEL-HO
Species: Homo sapiens
Database: Enrichr library DepMap CRISPR GeneDependency CellLines 2023
Set type: genes whose CRISPR knockout reduces the fitness of a cancer cell line
Resource: https://depmap.org/

Genes (499):
MARVELD3, FAM228A, DVL1, GATC, NDUFA6, CHTF18, IREB2, ZNF236, SOCS4, NAA30, TAF4, H2AC25, MRPL12, NUBPL, EMSY, CLUH, ASPM, BTAF1, QRICH1, PPP2R2A, PSME3, TFAP2A, TMEM201, MRPS18C, GSTP1,
NDUFS3, ARHGEF5, NDUFA2, INO80D, MIMS1, COQ7, AMY2A, SELENOH, COA7, BIRC2, COASY, EED, FBN3, COX6B1, MRPS15, BRAF, DARS2, PDCD6IP, DDI2, GPC1, MRPS6, H3C7, NDUFA10, PPIH, CRTAP,
HSD17B10, NDUFB2, CLPB, NSMCE4A, NCOA4, WASHC5, MRPL17, PAXIP1, COMMD3, FOXD3, GLRX5, ENKD1, CNIH4, NXT1, MRPL9, TUBD1, ITGAV, C17orf75, MTERF3, LRRC37A3, IPPK, SVBP, MRPS9, AP1G2, NAA38,
HOXC13, H2AC8, PIN4, FOXRED1, AKIRIN1, KANK3, CDC20B, PDHA1, RGP1, OXLD1, ZEB2, MIP, SATB1, NDUFAF4, DDA1, ERAL1, HAPSTR1, MACROH2A1, PDCL, ECI1, ACACA, PLEKHG4, H1-2, UNC50, TAFAZZIN,
UQCR11, PKN2, TAF6L, HOXD11, PTTG1, FBXL19, NDUFA8, CLTCL1, RTN4IP1, OR2V2, HNRNPA1, ARID1A, ATP23, THRAP3, SLC39A10, DMRTB1, EARS2, FASTKD4, TAF1D, RITA1, MAD1L1, FXYD1, COP1, CSH2, MCAT,
XKR8, KAT7, GYG1, MBLAC2, NGLY1, TADA1, H3C1, GTPBP8, RRAGA, C17orf58, RAB21, SEPHS2, MFSD1, SLC25A28, CSNK2A1, KRTAP10-3, TUBE1, MMGT1, ZMYM4, MICOS10, LDLR, UBQLN1, DPH2, CKS2, GOLGA8R,
SYNCRIP, OSBPL6, CHST8, SPACDR, E2F1, MTCH2, H3-3B, MC1R, ULBP2, NONO, UTP14A, NASP, REN, CEP290, PIAS1, SPIC, GALE, CYB5B, KEAP1, SMARCA4, MEX3A, GCN1, KIF20B, COIL, ERICH6,
DPM2, RILP, COG7, CRTC3, MRPL50, TBC1D10C, POLG2, METTL17, CLTA, WDR48, VPS45, TSEN34, H3C11, NOA1, GTPBP2, MRPL44, FFAR2, POLE3, THAP12, NDUFA13, CLPS, MRPL58, SPNS1, ZFAND5, PIK3CD,
COA5, BORCS7, B4GAT1, NDUFS2, WASHC3, NDUFA1, SRRD, TPCN2, COQ2, SNAP29, MT1HL1, GORASP2, MOB2, SLC39A9, ARTN, NDUFB5, TEDC2, PRDM10, FH, KRTAP9-6, RHPN1, CS, MED19, H4C1, VMA21,
COX11, MRM2, B4GALT5, MECR, MRPL54, TXN2, CAMLG, KIAA2013, ARL8A, USP1, SCARF1, KRTAP12-4, RICTOR, KLF16, HSF1, KIF18B, PDCD5, MYBPHL, MARK2, COG6, SCO1, MRPL19, RING1, ATOSB, DEFB129,
SMIM7, MIPEP, NPB, RDH5, IBA57, CAMKMT, GCSH, DOLPP1, COX4I1, ID4, PCYT2, LAMB4, ATG16L2, RSAD1, NGRN, CNOT2, EHMT2, PSMG1, VPS53, RCC1L, STOML2, NIPBL, FEM1B, FERMT2, RSRC2,
USP34, BRCA1, HUS1, MRPS7, EMC6, NDUFB8, RAB11A, ITGB4, PNKP, TIMM17A, PNPLA6, EMC4, FAAP100, ZNF593, KCNK12, E2F3, KRAS, PET117, ELOA, BRD1, OVCA2, DNLZ, CCDC9, RAB34, SCAND1,
AARS2, TSC22D1, TUFM, RNF40, FASN, CCDC6, PUM1, PPCS, BCS1L, ZSWIM8, GLB1, MRPL28, MRPL16, COA6, LST1, HOXA11, SRSF4, NSUN5, MTRFR, TMEM230, SNAI2, HEATR3, FAHD2A, PIK3CB, PPP1R3E,
SELENOW, MRPS26, NDUFAF7, UGCG, C22orf23, ANXA13, PRKAB1, DPM3, ACD, TMEM242, CDCA3, MRPL18, ATP1B3, TBC1D15, BIRC6, RHOF, NPPC, MRPL24, PTK2, ALG10B, CDK6, CXXC1, TIMMDC1, H4C2, STKLD1,
KPNA6, FANCF, TLN1, SDF2L1, PYURF, SUZ12, CKAP2L, PPARGC1B, GNG10, MDM2, ODF1, MRPS2, PSENEN, MTRF1L, LLPH, BOD1, UQCR10, MRPL46, GPX8, MRPL40, LAMTOR1, NDUFB4, MRPS31, COXFA4, GPI,
H3C4, CTXN1, MALSU1, WFDC5, HTRA2, ATP5IF1, COQ3, TRUB2, AGPAT5, IDH3A, NFE2L1, CYC1, ANKRD11, PRORP, CCIN, FEM1C, CNDP1, ATP5ME, IDI1, POLG, RAB7A, EEF1AKMT3, GFM1, BOLA3, CDH1,
NDUFB6, ZNF283, MTFMT, PPA2, DUSP22, UBA6, RPUSD4, FDX1, SLC6A9, UQCRQ, HEATR6, MRPL47, MTMR9, UQCRB, LIN7C, BRAP, WHAMM, TYRO3, SETX, KLF2, STAMBP, MRPL1, CHKA, TEFM, AKAP8L,
DHRS13, MRPS35, CEP97, SURF1, MAPK1, COA3, IMMT, TSFM, NUDT16L1, HSD17B12, RHOA, SDHB, PHF12, GOT2, IFNLR1, SRSF9, SLIRP, TBX3, HELZ, PROCA1, MED24, BAP1, PDS5A, RSPH9, KIAA1143,
UCHL5, RANBP1, SLC16A1, SLC25A1, CCDC22, PDE12, FANCM, EPC2, IRF4, SACK1E, NEK6, OR4N2, MRPL22, LIAS, ALDOC, SLC25A51, TXNL1, DBP, SDHA, HLA-A, HIKESHI, CD3D, GPS2, MRPL15, INAFM1,
COMMD2, NDUFS1, RUNX2, UFM1, ADNP, MRPL13, EXOC8, H1-1, EIF4H, MRPS30, NOX1, CLPP, MZT2A, KCNJ11, SOX10, MRPS18B, ZFC3H1, TAS2R46, COX10, NDUFB11, AURKAIP1, NDUFC1, EP300, YTHDF2
